# ruffle membrane (GO:0032587)

Organism: Danio rerio
Source: FishEnrichr library GO Cellular Component 2018
Set type: genes annotated to a Gene Ontology cellular component

Genes (11):
aif1l, clasp2, eps8a, eps8l1b, eps8l3a, eps8l3b, inpp5ka, inpp5kb, jcada, panx1a, sh3yl1
